Organism: Homo sapiens
Source: Gene Ontology annotations
Aspect: molecular function
Evidence codes: IDA direct assay; IEA electronic annotation

Genes annotated directly (1):
- NOCT (nocturnin): enables, IDA PMID:31147539; IEA

GO term: NADPH phosphatase activity
Catalysis of the reaction: NADPH + H2O = NADH + hydrogenphosphate.
Identifier: GO:0102757
Parent terms: is a phosphatase activity
